Muscarinic acetylcholine receptor 2 and 4 signaling pathway
Mus musculus, PANTHER Pathway, Enrichment Map gene sets

Identifier: P00043
Note: members projected from human orthologs

Genes (35):
- Adcy10 (adenylate cyclase 10)
- Chrm2 (cholinergic receptor, muscarinic 2, cardiac)
- Chrm4 (cholinergic receptor, muscarinic 4)
- Gnai1 (G protein subunit alpha i1)
- Gnai2 (G protein subunit alpha i2)
- Gnai3 (G protein subunit alpha i3)
- Gnao1 (guanine nucleotide binding protein, alpha O)
- Gnat1 (G protein subunit alpha transducin 1)
- Gnat2 (G protein subunit alpha transducin 2)
- Gnb1 (guanine nucleotide binding protein (G protein), beta 1)
- Gnb2 (guanine nucleotide binding protein (G protein), beta 2)
- Gnb3 (guanine nucleotide binding protein (G protein), beta 3)
- Gnb4 (guanine nucleotide binding protein (G protein), beta 4)
- Gnb5 (guanine nucleotide binding protein (G protein), beta 5)
- Gng10 (guanine nucleotide binding protein (G protein), gamma 10)
- Gng11 (guanine nucleotide binding protein (G protein), gamma 11)
- Gng3 (guanine nucleotide binding protein (G protein), gamma 3)
- Gng4 (guanine nucleotide binding protein (G protein), gamma 4)
- Gng7 (guanine nucleotide binding protein (G protein), gamma 7)
- Gng8 (guanine nucleotide binding protein (G protein), gamma 8)
- Gngt2 (guanine nucleotide binding protein (G protein), gamma transducing activity polypeptide 2)
- Kcnj3 (potassium inwardly-rectifying channel, subfamily J, member 3)
- Kcnj5 (potassium inwardly-rectifying channel, subfamily J, member 5)
- Kcnj6 (potassium inwardly-rectifying channel, subfamily J, member 6)
- Kcnj9 (potassium inwardly-rectifying channel, subfamily J, member 9)
- Prkaca (protein kinase, cAMP dependent, catalytic, alpha)
- Prkacb (protein kinase, cAMP dependent, catalytic, beta)
- Prkar1a (protein kinase, cAMP dependent regulatory, type I, alpha)
- Prkar1b (protein kinase, cAMP dependent regulatory, type I beta)
- Prkar2a (protein kinase, cAMP dependent regulatory, type II alpha)
- Prkar2b (protein kinase, cAMP dependent regulatory, type II beta)
- Prkx (protein kinase, X-linked)
- Slc18a3 (solute carrier family 18 (vesicular monoamine), member 3)
- Slc5a7 (solute carrier family 5 (choline transporter), member 7)
- Slc6a8 (solute carrier family 6 (neurotransmitter transporter, creatine), member 8)
